Organism: Rattus norvegicus
Source: Rat Genome Database disease ontology annotations
Evidence codes: ISO sequence orthology

Genes annotated directly (1):
- Cog6 (component of oligomeric golgi complex 6): ISO from OMIM; ISO from ClinVar PMID:24033266

Disease: Shaheen Syndrome
Identifier: DOID:9001463
Synonyms: SHNS
Parent terms: is a intellectual disability; is a syndrome
